Organism: Homo sapiens
Source: Harmonizome dataset GO Biological Process Annotations
Set type: biological process
Association: gene-biological process associations from curated gene annotations
Measurement: association by literature curation

Genes (12):
ABCB6, HRG, SLC22A17, FLVCR1, ABCG2, ABCB7, ASIC3, FLVCR2, LCN2, SLC46A1, SLC48A1, HPX

Set: iron coordination entity transport
The directed movement of an iron coordination entity into, out of or within a cell, or between cells, by means of some agent such as a transporter or pore. (Gene Ontology, GO_1901678)
Link: http://amigo.geneontology.org/amigo/term/GO:1901678
